# STK40 (serine/threonine kinase 40)

Organism: Homo sapiens
Source: KEA3, GTEx.coexp library
Content: genes co-expressed with the kinase across GTEx samples

Co-expressed genes (300):
PPP2R3C TADA2B KLHL21 TWF2 ZMAT5 DHRS7 USP38 ALKBH1 PSME4 PSMC1 TYW2 KIAA2013 MAD2L2 BIN3 HSPBAP1 MAST2 TUBA4A LSM10 TMEM140 GRK6 BRD4 RNF19B DNTTIP1 UBOX5 ZNF592
NFATC3 DAXX ZNF628 UBTD1 MAP2K3 CDC26 TBL3 TOM1 PTCD1 RNF10 EFCAB8 PRMT2IP ZNF410 TOX4 PPP4C TIMM29 ZNF865 USP10 MEMO1 SNAP29 MYCBP SPRTN BRPF1 ZNF438 CCDC126
CHMP6 IL6R RBM15 UIMC1 CCDC174 LSMEM1 SFMBT1 ZNF787 TZMP1 OSBPL11 LIX1L-AS1 SCNM1 SLC15A4 DIAPH1 KCMF1 DEDD UBE2R2 USP32 UBALD2 NPLOC4 ZBTB43 ZNF586 TSEN34 SLAIN2 AP5B1
RAD23A NUP88 KATNA1 EPS15L1 ZNF18 PIAS1 ELL HAPSTR1 UBAP1 MMADHC EXOSC4 THAP11 MAFG B3GALT4 NRDC UFD1 GMEB1 KPNA1 RAB1B METTL22 ATPAF2 TTI2 SMAP1 GMPR TNIP2
POLR3E LINC02035 FBXL20 ZFAND3 TLK2 PLAA CNOT10 TIMM17B ZC3H10 WDR74 NSUN5 SLC9A8 RARA DYM MED11 MAP2K7 CCNK GPANK1 CCDC9 RELT WDTC1 MRPL14 STK11 UBOX5-AS1 PRKAR2A
MAP2K6 ADRM1 CCDC97 EMC8 FLII CTDP1 AGO2 COP1 FHL3 MTF1 LENG1 ZNF143 USP15 DYNLT1 RMC1 ZXDC SH2B2 GMEB2 MAF1 FAM89B DUSP13B NAIF1 EIF1AD KPNA4 USP39
SRPK1 SDHAF2 TFEB LINC01134 POLR1H CEP63 DHX34 JMJD6 NR1H2 DHX16 GNG5 BANP TAF12 PSMD13 VPS37C CYB5R4 BUD13 AKIRIN2 GID4 C2orf68 B4GALT5 NRBP1 LSM12 ZNF687 FBXO6
KANSL2 LPAR2 RNF123 MED26 PSMD4 RNF167 NOSIP FAM222B NR2C2 COA8 GCC1 INTS15 AXIN1 BORCS6 ZNF398 NOC4L ISY1 MIR646HG MTMR14 DDX59 HDAC4 MED25 RARA-AS1 CHIC2 ATG9A
MRM3 SLC25A19 HIF1AN ATG4D NUBP1 SLC49A4 APBA3 EIF4EBP3 NKIRAS2 TBC1D25 ZNF394 MSRB1 MAP3K14 THOC5 RNPEPL1 SGF29 C19orf47 NT5DC4 BRMS1 YBX3 TRIM39 ZNF672 SART1 GYG1 C18orf21
RNF126 DPP9 NFKBIB EIF2B4 SPPL2A THOC6 ABCF1 COPS3 BACH1 MIF4GD CDK5RAP2 TLR9 H2BC4 LUCAT1 DUS2 POPDC1-AS1 SH3GLB1 SCYL1 FAM53C ZBTB17 C6orf47 ZNF746 TFIP11 ZNF200 NGLY1
DCAF5 RRP12 SSH2 CYREN RPP38 RAB5IF DYSF MTX1 RAI1-AS1 EMC6 GPATCH3 OSER1 PHC2 GPS2 PCBP1 PPP3CC R3HCC1L CDK11B IBA57 FRAT2 TRIM52-AS1 SH2D1B MKNK2 MAPKAPK2 EEFSEC
SNAI3 TMEM11 UBN1 NARF EHBP1L1 EMC3 YY1AP1 RPUSD3 TSSC4 CDC34 PSENEN GABRR2 DNASE1L1 ARAF UBE2D1 RNF31 RAF1 ARID3B ESS2 POLR2D PSMD11 HEXIM2 CTDNEP1 PRICKLE3 FAF1
